acrocephalosyndactylia
Homo sapiens, Rat Genome Database disease ontology annotations

A synostosis that results in craniosynostosis and syndactyly.

Identifier: DOID:12960
Synonyms: Acrocephalosyndactyly (Apert); Acrocephalosyndactyly, Type 1; Acrocephaly, Skull Asymmetry, and Mild Syndactyly; ACS1; Apert Crouzon Disease; Apert Syndrome
Parent terms: is a syndactyly; is a synostosis; is a craniosynostosis
Child terms with annotated genes: Carpenter syndrome (3); Pfeiffer syndrome (2); Greig cephalopolysyndactyly syndrome (1); Saethre-Chotzen syndrome (4); Robinow Sorauf Syndrome (1)
Evidence codes: EXP inferred from experiment; IAGP association of genotype and phenotype; ISO sequence orthology; ISS sequence or structural similarity

Genes annotated directly (3):
- FGFR1 (fibroblast growth factor receptor 1): IAGP PMID:25251565; IAGP PMID:7874169
- FGFR2 (fibroblast growth factor receptor 2): EXP from CTD PMID:17694057; IAGP from ClinVar; IAGP from OMIM; 15 more | severity, IAGP PMID:10735635 | treatment, ISO PMID:17694057
- TWIST1 (twist family bHLH transcription factor 1): EXP from CTD PMID:15923834; IAGP from ClinVar PMID:10094188; IAGP from ClinVar PMID:10649491; 8 more

Further genes annotated to more specific terms (6):
BAG2, FGFR3, GLI3, LOC129998021, MEGF8, RAB23
